cfa-miR-371
Canis lupus familiaris, miRDB v6.0

Method: targets predicted by MirTarget, scored from 50 to 100; a score above 80 is most likely real

Predicted targets, score 80 to 90 (105):
SCAMP1, RPS6KB1, LIPG, MMGT1, MYBL1, NPHS1, PBK, OSBPL8, FAM234B, BPNT2, TMEM170B, CRYZL1, CD274, DCBLD2, ZFC3H1, CLOCK, LAMP2, NBEAL1, CRTAP, SCD5, SNX27, ESF1, C5AR1, PRPF38B, UBE2K,
PIK3C2A, ILDR2, PNISR, POPDC1, AKAIN1, PDCD4, TEF, UBE2W, FGF14, ELP1, CYP2B6, POC5, LOC102153922, ETFA, SCAI, SH3D19, WSB1, HMBOX1, ECT2, KLF12, VPS45, C31H21orf91, TMEM167B, CCNT2, KRTAP3-1,
TMPO, CYLD, ZNF148, GNG5, COX17, BLNK, ASB4, SAR1A, SRFBP1, RNF38, ZNF35, SLC35F5, SDE2, TMEM106B, KIF3A, PHETA2, ABCB10, FDFT1, CDK12, CHSY3, NOC3L, ABCA5, SOAT1, ELOVL5, AFTPH,
KMT5B, APPL1, SCAF11, CLK4, TIPRL, TCP11L1, APH1A, MCAT, KLF5, CLNS1A, TMEM50A, TRA2B, SGO1, TAF1B, RAB11FIP1, SLAIN1, CD28, DBR1, SLC30A5, ZNF875, PALM2AKAP2, ZNF22, FBXO27, FSD1L, RALGPS1,
SH3BGRL2, ARFIP1, PABPC5, KDELR1, CFL2

Predicted targets, score 90 to 100 (66):
RBL1 GPR158 NAA30 PURA FGF12 FAM228B CSDE1 KRIT1 LITAF MDM4 TMEM33 ALKBH5 SAMD8 VCPIP1 REL PRDM15 CNTNAP4 GOLGA3 TOPORS WDR75 GAPT COMMD6 HDAC1 ELAVL2 SLC10A6
SPAG9 COMMD8 WASHC4 SFR1 H1-2 RLIM RHPN2 TWF1 CNOT6L PDIK1L HAT1 FBXL3 AP1G1 RLF JAK2 KALRN SUSD5 TENM2 SLC35E1 FBXW11 VPS26A DLGAP2 TIA1 ZNF281 TXNDC9
PHTF2 TTC33 PRSS23 CADM2 YIPF5 HERC2 SUV39H2 MAPK8 SEMA5A BRD2 CSK SV2B KIAA0232 SLC60A1 FLRT2 TP63

Transcript models since retired from RefSeq, score 80 or more (288):
XM_003431960, XM_003432014, XM_003433555, XM_003433722, XM_003639290, XM_003639531, XM_003640080, XM_005615931, XM_005615932, XM_005615933, XM_005615934, XM_005615935, XM_005615936, XM_005615937, XM_005615963, XM_005616636, XM_005616691, XM_005616692, XM_005617055, XM_005617113, XM_005617116, XM_005617273, XM_005617274, XM_005617469, XM_005618202,
XM_005618203, XM_005618216, XM_005618331, XM_005618446, XM_005619075, XM_005620597, XM_005620623, XM_005620624, XM_005620625, XM_005620626, XM_005620629, XM_005620630, XM_005620631, XM_005620632, XM_005620658, XM_005620659, XM_005622275, XM_005622444, XM_005622466, XM_005623202, XM_005623386, XM_005625169, XM_005625800, XM_005625802, XM_005625803,
XM_005625804, XM_005625805, XM_005625806, XM_005625808, XM_005625809, XM_005625810, XM_005626411, XM_005626412, XM_005626413, XM_005626414, XM_005626415, XM_005626417, XM_005626519, XM_005626520, XM_005626521, XM_005626522, XM_005626523, XM_005626679, XM_005626681, XM_005626685, XM_005626687, XM_005626698, XM_005626699, XM_005626810, XM_005626811,
XM_005626812, XM_005626815, XM_005626816, XM_005627573, XM_005627574, XM_005628215, XM_005628218, XM_005628562, XM_005628591, XM_005628593, XM_005628594, XM_005628956, XM_005628957, XM_005628959, XM_005628960, XM_005629168, XM_005629169, XM_005629173, XM_005629350, XM_005629352, XM_005629353, XM_005629934, XM_005630501, XM_005630933, XM_005630995,
XM_005630996, XM_005633222, XM_005633283, XM_005633847, XM_005634003, XM_005635023, XM_005635648, XM_005635660, XM_005636138, XM_005636139, XM_005636140, XM_005636141, XM_005636142, XM_005636951, XM_005636976, XM_005637186, XM_005637569, XM_005638026, XM_005638142, XM_005638143, XM_005638144, XM_005638773, XM_005638775, XM_005638860, XM_005638879,
XM_005639576, XM_005639577, XM_005639578, XM_005639579, XM_005639580, XM_005639587, XM_005639671, XM_005639835, XM_005639837, XM_005640722, XM_005642410, XM_014106336, XM_014106337, XM_014107336, XM_014107556, XM_014108009, XM_014108132, XM_014108662, XM_014108899, XM_014108919, XM_014109374, XM_014109538, XM_014109725, XM_014109777, XM_014109813,
XM_014109815, XM_014110324, XM_014110327, XM_014110471, XM_014110473, XM_014110474, XM_014110475, XM_014110476, XM_014110477, XM_014110910, XM_014111022, XM_014111023, XM_014111221, XM_014111242, XM_014111243, XM_014111623, XM_014112283, XM_014112401, XM_014112915, XM_014113011, XM_014113012, XM_014113025, XM_014113026, XM_014113027, XM_014113028,
XM_014113029, XM_014113031, XM_014113032, XM_014113034, XM_014113989, XM_014113990, XM_014114795, XM_014115142, XM_014115217, XM_014115218, XM_014115219, XM_014115220, XM_014115221, XM_014115222, XM_014115223, XM_014115625, XM_014115888, XM_014115889, XM_014115890, XM_014115892, XM_014115895, XM_014116112, XM_014116300, XM_014116442, XM_014116479,
XM_014116658, XM_014116660, XM_014116661, XM_014116663, XM_014116664, XM_014116881, XM_014116882, XM_014117068, XM_014117392, XM_014117575, XM_014117696, XM_014117797, XM_014117832, XM_014117861, XM_014117898, XM_014117997, XM_014118170, XM_014118173, XM_014118177, XM_014118809, XM_014118810, XM_014118812, XM_014118814, XM_014118815, XM_014118816,
XM_014118817, XM_014118818, XM_014118819, XM_014118938, XM_014119259, XM_014119494, XM_014119495, XM_014119496, XM_014119546, XM_014119551, XM_014119552, XM_014119572, XM_014119573, XM_014119576, XM_014119810, XM_014120068, XM_014120137, XM_014120138, XM_014120139, XM_014120306, XM_014120307, XM_014121158, XM_014121159, XM_014121460, XM_014121527,
XM_014122108, XM_014122351, XM_014122486, XM_014122570, XM_531939, XM_533013, XM_533554, XM_534828, XM_535151, XM_535568, XM_537352, XM_537442, XM_537573, XM_538149, XM_539054, XM_542656, XM_543825, XM_543942, XM_544680, XM_545071, XM_545140, XM_545293, XM_545569, XM_545841, XM_546506,
XM_546814, XM_844201, XM_844506, XM_844638, XM_844793, XM_846431, XM_847779, XM_847826, XM_849613, XM_849877, XM_850386, XM_851068, XM_857973
